ACP2
Homo sapiens, miEAA, miRTarBase mature

microRNAs (3):
- hsa-miR-1-3p
- hsa-miR-16-5p
- hsa-miR-30a-5p
